Organism: Homo sapiens
Source: Harmonizome dataset DisGeNET Gene-Disease Associations
Set type: disease
Association: gene-disease associations curated from genetic association studies
Measurement: genetic association by data aggregation from genome-wide association and other genetic association studies

Genes (17):
- SLC22A5 (solute carrier family 22 member 5)
- CRYGD (crystallin gamma D)
- PCCA (propionyl-CoA carboxylase subunit alpha)
- PCCB (propionyl-CoA carboxylase subunit beta)
- KCNE1 (potassium voltage-gated channel subfamily E regulatory subunit 1)
- MCCC2 (methylcrotonyl-CoA carboxylase subunit 2)
- NAGS (N-acetylglutamate synthase)
- AFP (alpha fetoprotein)
- LIG4 (DNA ligase 4)
- OGG1 (8-oxoguanine DNA glycosylase)
- TTR (transthyretin)
- UQCRFS1 (ubiquinol-cytochrome c reductase, Rieske iron-sulfur polypeptide 1)
- PSAT1 (phosphoserine aminotransferase 1)
- GPX3 (glutathione peroxidase 3)
- HIF1A (hypoxia inducible factor 1 subunit alpha)
- MMUT (methylmalonyl-CoA mutase)
- ARID4B (AT-rich interaction domain 4B)

Set: Propionic Acidemia
An organic acidemia that involes a nonfunctional propionyl CoA carboxylase affecting conversion of aminio acids and fats into sugar for energy. (Human Disease Ontology, DOID_14701)
Link: https://www.disgenet.org/browser/0/1/0/C0268579
